GO term: protein complex oligomerization
Species: Xenopus tropicalis
Database: Gene Ontology annotations
Description: The process of creating protein oligomers, compounds composed of a small number, usually between three and ten, of component monomers; protein oligomers may be composed of different or identical monomers. Oligomers may be formed by the polymerization of a number of monomers or the depolymerization of a large protein polymer.
Identifier: GO:0051259
Synonyms: protein oligomer assembly; protein oligomer formation; protein oligomerization
Parent terms: is a protein-containing complex assembly
Child terms with annotated genes: protein hexamerization (4); protein homooligomerization (70); protein tetramerization (19); protein trimerization (1)
Aspect: biological process
Evidence codes: IEA electronic annotation; ISS sequence or structural similarity

Genes annotated directly (2):
- mcu (mitochondrial calcium uniporter): acts upstream of or within, ISS
- hscb (HscB mitochondrial iron-sulfur cluster co-chaperone): acts upstream of or within, IEA

Further genes annotated to more specific terms (83):
- atl1 (atlastin GTPase 1)
- atl2 (atlastin GTPase 2)
- atl3 (atlastin GTPase 3)
- atp5if1 (ATP synthase inhibitory factor subunit 1)
- cd74 (CD74 molecule)
- crtc1 (CREB regulated transcription coactivator 1)
- crtc2 (CREB regulated transcription coactivator 2)
- crtc3 (CREB regulated transcription coactivator 3)
- evl (Enah/Vasp-like)
- fignl1 (fidgetin-like 1)
- gnmt (glycine N-methyltransferase)
- kcna1 (potassium channel, voltage gated shaker related subfamily A, member 1)
- kcna10 (potassium channel, voltage gated shaker related subfamily A, member 10)
- kcna2 (potassium channel, voltage gated shaker related subfamily A, member 2)
- kcna3 (potassium channel, voltage gated shaker related subfamily A, member 3)
- kcna4 (potassium voltage-gated channel subfamily A member 4)
- kcna5 (potassium channel, voltage gated shaker related subfamily A, member 5)
- kcna6 (potassium channel, voltage gated shaker related subfamily A, member 6)
- kcna7 (potassium channel, voltage gated shaker related subfamily A, member 7)
- kcnb1 (potassium channel, voltage gated Shab related subfamily B, member 1)
- kcnb2 (potassium channel, voltage gated Shab related subfamily B, member 2)
- kcnc2 (potassium channel, voltage gated Shaw related subfamily C, member 2)
- kcnc4 (potassium channel, voltage gated Shaw related subfamily C, member 4)
- kcnd1 (potassium channel, voltage gated Shal related subfamily D, member 1)
- kcnd2 (potassium channel, voltage gated Shal related subfamily D, member 2)
- kcnd3 (potassium channel, voltage gated Shal related subfamily D, member 3)
- kcnf1 (potassium channel, voltage gated modifier subfamily F, member 1)
- kcng1 (potassium channel, voltage gated modifier subfamily G, member 1)
- kcng2 (potassium channel, voltage gated modifier subfamily G, member 2)
- kcng3 (potassium channel, voltage gated modifier subfamily G, member 3)
- kcng4 (potassium channel, voltage gated modifier subfamily G, member 4)
- kcnrg (potassium channel regulator)
- kcns1 (potassium voltage-gated channel, modifier subfamily S, member 1)
- kcns2 (potassium voltage-gated channel modifier subfamily S member 2)
- kcns3 (potassium voltage-gated channel, modifier subfamily S, member 3)
- kcnv1 (potassium channel, voltage gated modifier subfamily V, member 1)
- kcnv2 (potassium channel, voltage gated modifier subfamily V, member 2)
- kctd1 (potassium channel tetramerization domain containing 1)
- kctd10 (potassium channel tetramerization domain containing 10)
- kctd12 (potassium channel tetramerization domain containing 12)
- kctd14 (potassium channel tetramerization domain containing 14)
- kctd15 (potassium channel tetramerization domain containing 15)
- kctd16 (potassium channel tetramerization domain containing 16)
- kctd17 (potassium channel tetramerization domain containing 17)
- kctd18 (potassium channel tetramerization domain containing 18)
- kctd2 (potassium channel tetramerization domain containing 2)
- kctd3 (potassium channel tetramerization domain containing 3)
- kctd4 (potassium channel tetramerization domain containing 4)
- kctd5 (potassium channel tetramerization domain containing 5)
- kctd6 (potassium channel tetramerization domain containing 6)
- kctd7 (potassium channel tetramerization domain containing 7)
- kctd8 (potassium channel tetramerization domain containing 8)
- kctd9 (potassium channel tetramerization domain containing 9)
- letm1 (leucine zipper-EF-hand containing transmembrane protein 1)
- LOC100494007 (potassium voltage-gated channel subfamily V member 2)
- LOC100497714 (potassium voltage-gated channel subfamily C member 1)
- LOC116407644
- prnp (prion protein)
- prps2 (phosphoribosyl pyrophosphate synthetase 2)
- rnf112 (ring finger protein 112)
- rnf112.1 (ring finger protein 112, gene 1)
- rnf112.2
- rnf112.4 (RING finger protein 112 gene 4)
- rnf112l.2 (RING finger protein 112 like gene 2)
- shkbp1 (SH3KBP1 binding protein 1)
- spast (spastin)
- stk3 (serine/threonine kinase 3)
- stk4 (serine/threonine kinase 4)
- tdo2 (tryptophan 2,3-dioxygenase)
- tifa (TRAF-interacting protein with forkhead-associated domain)
- tnfaip1 (TNF alpha induced protein 1)
- tp53 (tumor protein p53)
- tp63 (tumor protein p63)
- tp73 (tumor protein p73)
- trim72 (tripartite motif containing 72, E3 ubiquitin protein ligase)
- trpm1 (transient receptor potential cation channel subfamily M member 1)
- trpm3 (transient receptor potential cation channel, subfamily M, member 3)
- trpm6 (transient receptor potential cation channel, subfamily M, member 6)
- trpm7 (transient receptor potential cation channel subfamily M member 7)
- usp16 (ubiquitin specific peptidase 16)
- vasp (vasodilator stimulated phosphoprotein)
- XB5843935 (provisional ortholog of potassium channel tetramerization domain containing 12)
- XB5892783 (provisional ortholog of transient receptor potential cation channel subfamily M member 7)
